Organism: Xenopus tropicalis
Source: Alliance of Genome Resources disease annotations
Evidence codes: IEA electronic annotation

Associated genes (1):
- erbb3 (erb-b2 receptor tyrosine kinase 3): implicated via orthology, IEA based on ERBB3 (Hsa)

Disease: lethal congenital contracture syndrome 2
A lethal congenital contracture syndrome that can be that has material basis in homozygous mutation in the ERBB3 gene on chromosome 12q13.
Identifier: DOID:0060560
Synonyms: LCCS2; multiple contracture syndrome, Israeli-Bedouin type; multiple contracture syndrome, Israeli Bedouin type A
Parent terms: is a lethal congenital contracture syndrome
